# meiotic spindle midzone

Organism: Aspergillus nidulans FGSC A4
Source: Gene Ontology annotations
Aspect: cellular component
Evidence codes: IEA electronic annotation

The area in the center of the meiotic spindle where the spindle microtubules from opposite poles overlap.

Genes annotated directly (1):
- ANIA_05815 (aurora family serine/threonine-protein kinase): is active in, IEA

Identifier: GO:1990385
Parent terms: is a spindle midzone; part of meiotic spindle
